DGIdb Drug Targets 2026
Organism: Homo sapiens
Source: Harmonizome
Sets of proteins targeted by drugs by data aggregation

ADIPHENINE: CYP1A2, CYP2D6
MMK-1: FPR2
T-BOC-MET-LEU-PHE: FPR1
DES-BR-NEUROPEPTIDE B-29: NPBWR1
NVP-2: CDK9
ALEXA-488-TELENZEPINE: CHRM2, CHRM1
(5Z)-5-[(5-BROMOTHIOPHEN-2-YL)METHYLIDENE]-1-METHYL-2-SULFANYLIDENE-1,3-DIAZINANE-4,6-DIONE: RGS4
MAZINDOL: SLC6A3, SLC6A2, SLC6A4
CHF-6523: PIK3CD
CEP-33779: JAK3, JAK2
ACLIDINIUM: CHRM3, CHRM5, CHRM4, CHRM2, CHRM1
ANTI-FXII NANOBODY N4-38: F12
AMINOLEVULINIC ACID HYDROCHLORIDE: PPOX
L-PHE-PHE-PHE: TAS2R1
CARBOXYMETHYL-TRIMETHYL-ARSONIUM: JUN
MAGNESIUM SULFATE: PTHLH, NTS, FOS, TNF
  A magnesium salt having sulfate as the counterion. (Chemical Entities of Biological Interest Ontology, CHEBI_32599)
COMPOUND 65 [PMID: 36126387]: LPAR5
PAROMOMYCIN SULFATE: MRPL36, RPSA
BENZYL SALICYLATE: TDP1, KCNH2
L-772,405: HTR1D, HTR1B, HTR1A
COMPOUND 4FF [PMID: 1656041]: HMGCR
LUCANTHONE: TOP2A
  A thioxanthen-9-one compound having a methyl substituent at the 1-position and a 2-[(diethylamino)ethyl]amino substituent at the 4-position. Formerly used for the treatment of schistosomiasis. It is a prodrug, being metabolised to hycanthone. (Chemical Entities of Biological Interest Ontology, CHEBI_51052)
MECLOFENOXATE: CYP1A2
BRINZOLAMIDE: CA14, CA2, CA7, CA1
YTTRIUM Y 90 CAPROMAB PENDETIDE: FOLH1
TRELAGLIPTIN SUCCINATE: DPP4
COMPOUND 20F [PMID: 21536438]: GPR119
UK-396,082: CPB2
REMOXIPRIDE: DRD2, CYP2C9, CYP2C19, CYP1A2, CYP2D6, CYP3A4
OSELTAMIVIR PHOSPHATE: NEU3, XK
